Therapeutic Target Database, successful target

Drugs by highest clinical status
Approved: Pregabalin (modulator); Amlodipine (blocker); Nitrendipine (blocker); Diltiazem (blocker); Lercanidipine (blocker)
Registered: Mirogabalin (modulator)
Phase 3: Imagabalin (agonist)
Discontinued in Phase 2: NP-118809 (inhibitor)
Investigative: (S)-2-amino-3-cyclohexylpropanoic acid (inhibitor); 4-(2-nitrobenzylthio)-2-aminobutanoic acid (inhibitor); 4-(3-fluorobenzylthio)-2-aminobutanoic acid (inhibitor); 4-(2-cyanobenzylthio)-2-aminobutanoic acid (inhibitor); (S)-phenylglycine (inhibitor); 2-amino-4-(2-methyl-benzylsulfanyl)-butyric acid (inhibitor); 2-amino-2-(3-chloro-4-fluorophenyl)acetic acid (inhibitor); 2-amino-2-(3-bromophenyl)acetic acid (inhibitor); Rac-2-amino-5-cyclohexylpentanoic acid (inhibitor); 1-benzhydryl-4-(3,3-diphenylpropyl)piperazine (inhibitor); 4-(3-methoxybenzylthio)-2-aminobutanoic acid (inhibitor); 4-(3,4-dichlorobenzylthio)-2-aminobutanoic acid (inhibitor); (S)-2-amino-3-(benzylthio)propanoic acid (inhibitor); 1-benzhydryl-4-(4,4-diphenylbutyl)piperazine (inhibitor); 2-amino-2-(2,4-difluorophenyl)acetic acid (inhibitor); 3-(aminomethyl)-4-(thiophen-2-yl)butanoic acid (inhibitor); 2-amino-2-(3-chlorophenyl)acetic acid (inhibitor); 4-(3,4-dimethylbenzylthio)-2-aminobutanoic acid (inhibitor); 4-(3,5-dimethylbenzylthio)-2-aminobutanoic acid (inhibitor); 4-(2-bromobenzylthio)-2-aminobutanoic acid (inhibitor); Trans-dimethyl gababutin (inhibitor); 4-(4-tert-butylbenzylthio)-2-aminobutanoic acid (inhibitor); 4-(3-nitrobenzylthio)-2-aminobutanoic acid (inhibitor); (S)-2-amino-2-o-tolylacetic acid (inhibitor); Rac-2-amino-4-phenylbutanoic acid (inhibitor); (S)-2-amino-2-cyclohexylacetic acid (inhibitor); 4-(3-cyanobenzylthio)-2-aminobutanoic acid (inhibitor); N,4-dibenzhydrylpiperazine-1-carboxamide (inhibitor); 4-(4-chlorobenzylthio)-2-aminobutanoic acid (inhibitor); 3-(aminomethyl)-4-(thiophen-3-yl)butanoic acid (inhibitor); 3-(aminomethyl)-4-(furan-2-yl)butanoic acid (inhibitor); 4-(3,5-dichlorobenzylthio)-2-aminobutanoic acid (inhibitor); Gababutin (inhibitor); ETHIONINE (inhibitor); 4-(3-bromobenzylthio)-2-aminobutanoic acid (inhibitor); 4-(4-bromobenzylthio)-2-aminobutanoic acid (inhibitor); 4-(2-methoxybenzylthio)-2-aminobutanoic acid (inhibitor); 2-amino-2-(2,3-difluorophenyl)acetic acid (inhibitor); (R)-3-(aminomethyl)-4-(furan-2-yl)butanoic acid (inhibitor); 2-amino-2-(thiophen-2-yl)acetic acid (inhibitor); (S)-2-amino-2-p-tolylacetic acid (inhibitor); 2-(1-(aminomethyl)-3-ethylcyclopentyl)acetic acid (inhibitor); 4-(2,3-dichlorobenzylthio)-2-aminobutanoic acid (inhibitor); 3-(aminomethyl)-4-(furan-3-yl)butanoic acid (inhibitor); 4-(3-chlorobenzylthio)-2-aminobutanoic acid (inhibitor); 2-(1-(aminomethyl)-3-butylcyclopentyl)acetic acid (inhibitor); 2-amino-2-(2-fluorophenyl)acetic acid (inhibitor); 4-(2,5-dichlorobenzylthio)-2-aminobutanoic acid (inhibitor); N'-Acridin-9-yl-N,N-diethyl-butane-1,4-diamine (inhibitor); (S)-2-amino-4-(benzylthio)butanoic acid (inhibitor); (S)-3-(aminomethyl)-4-(furan-2-yl)butanoic acid (inhibitor); (S)-2-amino-2-phenylpropanoic acid (inhibitor); PD-144550 (inhibitor); 3-Aminomethyl-5-methyl-hexanoic acid (inhibitor)

Function: The alpha-2/delta subunit of voltage-dependent calcium channels regulates calcium current density and activation/inactivation kinetics of the calcium channel. Plays an important role in excitation-contraction coupling.
Class: Voltage-gated ion channel
Synonyms: Voltage-gated calcium channel subunit alpha-2/delta-1; Voltage-dependent calcium channel subunit delta-1; Voltage-dependent calcium channel subunit alpha-2-1; MHS3; CCHL2A; CACNL2A; CACNA2D1
Gene: CACNA2D1
Target: Voltage-gated calcium channel alpha-2/delta-1 (CACNA2D1)
